Organism: Homo sapiens
Source: DSigDB
Evidence: ChEMBL activity

Targets (4):
- PIN1 (peptidylprolyl cis/trans isomerase, NIMA-interacting 1): Potency 23934.1 nM
- CBX1 (chromobox 1): Potency 89125.1 nM
- EHMT2 (euchromatic histone lysine methyltransferase 2): Potency 8436.8 nM
- KAT2A (lysine acetyltransferase 2A): Potency 8912.5 nM; Potency 7943.3 nM

Compound: XCT790
